Set: TG(18:1(11Z)/20:1(11Z)/18:3(9Z,12Z,15Z))
Species: Homo sapiens
Database: Harmonizome dataset HMDB Metabolites of Enzymes
Link: http://www.hmdb.ca/metabolites/HMDB49317
Set type: metabolite
Association: protein-metabolite associations by manual literature curation
Measurement: association by literature curation

Genes (34):
LIPG, PNPLA4, MGLL, LPL, P4HB, LIPA, MOGAT1, MTTP, PNLIPRP2, CPT2, APOE, APOA5, PNLIP, APOB, CPT1B, DGAT2, MOGAT3, CES1, CPT1A, LIPC, PLB1, APOA4, CETP, MOGAT2, APOC3,
SLC27A1, PNPLA3, APOA1, PNLIPRP1, CEL, LIPF, CD36, LIPE, DGAT1
